Organism: Mus musculus
Source: MSigDB 2026.2.Mm, Mammalian Phenotype Ontology

Members (11):
- Atp1a2 (ATPase, Na+/K+ transporting, alpha 2 polypeptide)
- Calhm2 (calcium homeostasis modulator family member 2)
- Cmya5 (cardiomyopathy associated 5)
- Cnr1 (cannabinoid receptor 1)
- Crtc1 (CREB regulated transcription coactivator 1)
- Hivep2 (human immunodeficiency virus type I enhancer binding protein 2)
- Iglon5 (IgLON family member 5)
- Maged1 (MAGE family member D1)
- Ppargc1a (peroxisome proliferative activated receptor, gamma, coactivator 1 alpha)
- Setd1a (SET domain containing 1A)
- Tafa5 (TAFA chemokine like family member 5)

Gene list: MP_ANHEDONIA
inability to experience pleasure in response to normally pleasurable stimuli
Exact source: MP:0009710
